CDK8 (cyclin dependent kinase 8)
Homo sapiens, KEA3, PTMsigDB library

Content: substrates from PTMsigDB

Substrates (5):
SMAD3, H3C1, E2F1, CCNH, SMAD1
